# regulation of bone remodeling (GO:0046850)

Organism: Danio rerio
Source: FishEnrichr library GO Biological Process GeneRIF Predicted zscore
Set type: genes predicted for the term from their co-expression with genes already linked to it

Genes (77):
- pard6gb (par-6 family cell polarity regulator gamma b)
- vclb (vinculin b)
- smo (smoothened, frizzled class receptor)
- cdh5 (cadherin 5)
- eng (endoglin)
- ssrp1a (structure specific recognition protein 1a)
- epas1b (endothelial PAS domain protein 1b)
- cdt1 (chromatin licensing and DNA replication factor 1)
- fgf3 (fibroblast growth factor 3)
- snai1a (snail family zinc finger 1a)
- ism1 (isthmin 1)
- krt8 (keratin 8)
- kdr (kinase insert domain receptor (a type III receptor tyrosine kinase))
- prp
- bmper (BMP binding endothelial regulator)
- rock2a (rho-associated, coiled-coil containing protein kinase 2a)
- fgfr1a (fibroblast growth factor receptor 1a)
- tpm4a (tropomyosin 4a)
- rhoua (ras homolog family member Ua)
- itga5 (integrin subunit alpha 5)
- snu13b (SNU13 homolog, small nuclear ribonucleoprotein b (U4/U6.U5))
- alcamb (activated leukocyte cell adhesion molecule b)
- gata6 (GATA binding protein 6)
- yap1 (Yes1 associated transcriptional regulator)
- cxadr (CXADR cell adhesion molecule)
- notch1b (notch receptor 1b)
- bmp2a (bone morphogenetic protein 2a)
- aqp8a.1 (aquaporin 8a, tandem duplicate 1)
- dvl2 (dishevelled segment polarity protein 2)
- tor1 (torsin family 1)
- esco2 (establishment of sister chromatid cohesion N-acetyltransferase 2)
- nolc1 (nucleolar and coiled-body phosphoprotein 1)
- amotl2a (angiomotin like 2a)
- panx1a (pannexin 1a)
- rac1a (Rac family small GTPase 1a)
- ybx1 (Y box binding protein 1)
- ctcf (CCCTC-binding factor (zinc finger protein))
- tp53bp2a (tumor protein p53 binding protein, 2a)
- ctnna1 (catenin alpha 1)
- inppl1a (inositol polyphosphate phosphatase like 1a)
- gpc4 (glypican 4)
- sdc2 (syndecan 2)
- ehd1b (EH domain containing 1b)
- dusp6 (dual specificity phosphatase 6)
- wnt5b (wingless-type MMTV integration site family, member 5b)
- cad (carbamoyl-phosphate synthetase 2, aspartate transcarbamylase, and dihydroorotase)
- plxnb2a.1 (plexin b2a, tandem duplicate 1)
- slc16a1b (solute carrier family 16 member 1b)
- fbl (fibrillarin rRNA 2'-O-methyltransferase)
- ajuba (ajuba LIM protein)
- wls (Wnt ligand secretion mediator)
- csad (cysteine sulfinic acid decarboxylase)
- ror2 (receptor tyrosine kinase-like orphan receptor 2)
- eif4ebp3l (eukaryotic translation initiation factor 4E binding protein 3, like)
- ifitm5 (interferon induced transmembrane protein 5)
- gata5 (GATA binding protein 5)
- akap12b (A-kinase anchoring protein 12b)
- arf1 (ARF GTPase 1)
- ddx39ab (DExD-box helicase 39Ab)
- efnb2b (ephrin B2b)
- hspb7 (heat shock protein family B (small) member 7)
- trpv4 (transient receptor potential cation channel, subfamily V, member 4)
- pip5k1aa (phosphatidylinositol-4-phosphate 5-kinase, type I, alpha, a)
- lamb1a (laminin subunit beta 1a)
- gspt1l (G1 to S phase transition 1, like)
- creb3l2 (cAMP responsive element binding protein 3 like 2)
- elavl1a (ELAV like RNA binding protein 1a)
- ephb4b (eph receptor B4b)
- foxa3 (forkhead box A3)
- vangl2 (VANGL planar cell polarity protein 2)
- fermt2 (FERM domain containing kindlin 2)
- smarca4a (SWI/SNF related BAF chromatin remodeling complex subunit ATPase 4a)
- col10a1a (collagen, type X, alpha 1a)
- uhrf1 (ubiquitin-like with PHD and ring finger domains 1)
- mthfd1b (methylenetetrahydrofolate dehydrogenase (NADP+ dependent) 1b)
- heg1 (heart development protein with EGF like domains 1)
- gas6 (growth arrest specific 6)
